Organism: Homo sapiens
Source: Harmonizome dataset GO Biological Process Annotations 2025
Set type: biological process
Association: gene-biological process associations from curated gene annotations
Measurement: association by literature curation

Genes (19):
- ABCD1 (ATP binding cassette subfamily D member 1)
- PLEKHA8 (pleckstrin homology domain containing A8)
- CPT2 (carnitine palmitoyltransferase 2)
- CERT1 (ceramide transporter 1)
- CPT1B (carnitine palmitoyltransferase 1B)
- SGPP1 (sphingosine-1-phosphate phosphatase 1)
- GRAMD1A (GRAM domain containing 1A)
- ABCD4 (ATP binding cassette subfamily D member 4)
- CPT1A (carnitine palmitoyltransferase 1A)
- NPC1 (NPC intracellular cholesterol transporter 1)
- GRAMD1C (GRAM domain containing 1C)
- ABCD2 (ATP binding cassette subfamily D member 2)
- FABP3 (fatty acid binding protein 3)
- TMEM41B (transmembrane protein 41B)
- GRAMD1B (GRAM domain containing 1B)
- SLC25A20 (solute carrier family 25 member 20)
- ABCD3 (ATP binding cassette subfamily D member 3)
- NPC2 (NPC intracellular cholesterol transporter 2)
- ARV1 (ARV1 fatty acid homeostasis modulator)

Gene set: intracellular lipid transport
The directed movement of lipids within cells. (Gene Ontology, GO_0032365)
Link: http://amigo.geneontology.org/amigo/term/GO:0032365
